# Zfp91

Organism: Mus musculus
Source: miEAA, NPInter mature

microRNAs (20):
- mmu-miR-1187
- mmu-miR-199a-3p
- mmu-miR-199b-3p
- mmu-miR-22-3p
- mmu-miR-294-3p
- mmu-miR-295-3p
- mmu-miR-29a-3p
- mmu-miR-29b-3p
- mmu-miR-29c-3p
- mmu-miR-374b-3p
- mmu-miR-466a-3p
- mmu-miR-466b-3p
- mmu-miR-466c-3p
- mmu-miR-466e-3p
- mmu-miR-467e-3p
- mmu-miR-467h
- mmu-miR-697
- mmu-miR-767
- mmu-miR-877-3p
- mmu-miR-881-3p
